microRNA: gga-miR-6697-5p
Species: Gallus gallus
Database: miRDB v6.0
Method: targets predicted by MirTarget, scored from 50 to 100; a score above 80 is most likely real

Predicted targets, score 80 to 90 (85):
EGLN3, TTLL7, SETD5, FUBP1, FOXP2, ANGPT2, EFL1, KIF2C, PDIA6, NOL8, HID1, NTRK2, ATP6V1H, VAPB, TECRL2, CFAP20, PLCE1, SEC61B, DERL2, LOC768416, ZADH2, PAX5, SMU1, PAK1, FUNDC1,
TMTC4, KCNA4, ZAP1, LRP4, STRIP2, LOC416086, HMGN4, GATAD2A, SLC18B1, ZNF618, BCAR3, XKR6, SLC25A42, STRBP, MFSD6, ACTC1, PPP4R3A, ARPC5L, NF1, ELMO1, MOCS3, MRPL44, SCML2, NAPB, ASXL1,
PDIA5, MBTD1, INTS9, CCDC110, TMEM161B, TST, TAGAP, GMFB, SLC12A9, SS18, B4GALT6, SPATA18, C19orf12, COL28A1, ELAVL1, TESK2, KCNQ2, ARHGAP42, COX7A2L, ADSS1, SNX29, TNFAIP3, SPIN1, LDHD, NDUFV3,
STAMBP, BBX, INO80D, NUDT4, RASSF9, NDFIP2, MYL3, KIF23, EPHA4, CCDC173

Predicted targets, score 90 to 100 (28):
- MCM6 (minichromosome maintenance complex component 6)
- TRAF3 (TNF receptor associated factor 3)
- MSRA (methionine sulfoxide reductase A)
- SPPL2A (signal peptide peptidase like 2A)
- ETAA1 (Ewing tumor associated antigen 1)
- ANKRD28 (ankyrin repeat domain 28)
- HDGFRP3 (hepatoma-derived growth factor, related protein 3)
- RECK (reversion inducing cysteine rich protein with kazal motifs)
- ARL6IP1 (ADP ribosylation factor like GTPase 6 interacting protein 1)
- GABRG1 (gamma-aminobutyric acid type A receptor gamma1 subunit)
- SPTSSBL (serine palmitoyltransferase small subunit B-like)
- AVL9 (AVL9 cell migration associated)
- HDAC4 (histone deacetylase 4)
- SDC1 (syndecan 1)
- TWIST1 (twist family bHLH transcription factor 1)
- MET (MET proto-oncogene, receptor tyrosine kinase)
- RPP40 (ribonuclease P/MRP subunit p40)
- C2orf69 (C2orf69 homolog)
- CCL32 (C-C motif chemokine ligand 32)
- PKD2 (polycystin 2, transient receptor potential cation channel)
- SMG1 (SMG1, nonsense mediated mRNA decay associated PI3K related kinase)
- SLC4A10 (solute carrier family 4 member 10)
- C5AR1 (complement C5a receptor 1)
- STRN (striatin)
- LPP (LIM domain containing preferred translocation partner in lipoma)
- RNF220 (ring finger protein 220)
- CYTH3 (cytohesin 3)
- IKZF2 (IKAROS family zinc finger 2)

Transcript models since retired from RefSeq, score 80 or more (85):
NM_001031236 XM_004935891 XM_004938282 XM_004945080 XM_004945922 XM_004945923 XM_004946780 XM_015273372 XM_015275348 XM_015275351 XM_015275926 XM_015278277 XM_015279646 XM_015279761 XM_015280240 XM_015280856 XM_015283492 XM_015284671 XM_015284800 XM_015284813 XM_015284814 XM_015285180 XM_015285181 XM_015285182 XM_015285391
XM_015286762 XM_015286763 XM_015286764 XM_015286765 XM_015286766 XM_015286767 XM_015286769 XM_015287200 XM_015287202 XM_015287207 XM_015287275 XM_015287276 XM_015287278 XM_015287280 XM_015287281 XM_015287818 XM_015287823 XM_015289087 XM_015289088 XM_015289089 XM_015289090 XM_015289091 XM_015289096 XM_015289356 XM_015289358
XM_015289894 XM_015289895 XM_015289896 XM_015290534 XM_015290617 XM_015290721 XM_015290722 XM_015290725 XM_015290726 XM_015290999 XM_015291435 XM_015291436 XM_015291438 XM_015291439 XM_015291440 XM_015291765 XM_015292409 XM_015292414 XM_015294302 XM_015295360 XM_015295361 XM_015295365 XM_015295366 XM_015295367 XM_015296998
XM_015296999 XM_015297371 XM_015299669 XM_015299670 XM_015300041 XM_015300124 XM_015300127 XM_015301230 XM_415449 XM_424684
